Gene list: h2ax
Organism: Homo sapiens
Source: Harmonizome dataset Phosphosite Textmining Biological Term Annotations
Set type: biological term
Association: protein-biological term associations by occurrence of biological term in abstracts of publications describing phosphosite on protein
Measurement: association by text-mining

Genes (40):
AKT1, ATF2, ATM, BLM, BRCA1, BUB1, CAMK2A, CAMK2B, CBX1, CDC25A, CDC25C, CDK1, CEP164, CHEK1, CHEK2, EYA3, FOXM1, H2AC13, H2AX, H2BC15, H3C1, JAK1, JUN, MACROH2A1, MAPK1,
MAPK14, MAPK3, MAPK8, MDM2, NBN, PRKDC, RPA2, RPS6KB1, SMC1A, SRC, STAT3, TDP1, TP53, TP53BP1, VCP
